PMC10940682__F4
Homo sapiens, Harmonizome dataset PFOCR Pathway Figure Associations 2024

S-palmitoylation is involved in the regulation of multiple cellular signal transduction pathways (Pathway Figure Optical Character Recognition, )

Study: PMC10940682
Link: https://pfocr.wikipathways.org/figures/PMC10940682__F4.html
Set type: pathway
Association: protein-pathway associations extracted from figures in published literature
Measurement: association by literature curation

Genes (17):
AGK APC CGAS CTNNB1 EGFR FAS GRB2 HRAS IRF3 JAK2 LRP6 PCSK9 PTEN RORC SCRIB STAT3 WNT5A
